# regulation of osteoblast differentiation

Organism: Mus musculus
Source: Gene Ontology annotations
Aspect: biological process
Evidence codes: IBA biological aspect of ancestor; IDA direct assay; IEA electronic annotation; IMP mutant phenotype; ISO sequence orthology; ISS sequence or structural similarity

Any process that modulates the frequency, rate or extent of osteoblast differentiation.

Genes annotated directly (22):
- Nell1 (NEL-like 1): involved in, IBA; ISO
- Esrra (estrogen related receptor, alpha): involved in, ISO
- Smoc1 (SPARC related modular calcium binding 1): involved in, ISO
- Rest (RE1-silencing transcription factor): involved in, IMP PMID:25838543
- Lrp5 (low density lipoprotein receptor-related protein 5): involved in, IEA
- Ptk2 (PTK2 protein tyrosine kinase 2): involved in, ISS; ISO
- Rassf2 (Ras association (RalGDS/AF-6) domain family member 2): acts upstream of or within, IMP PMID:22227519
- Snai2 (snail family zinc finger 2): involved in, IEA; ISO
- Gsk3b (glycogen synthase kinase 3 beta): involved in, ISO
- Ddx5 (DEAD box helicase 5): involved in, IMP PMID:17960593
- Ctnnb1 (catenin beta 1): acts upstream of or within, IMP (occurs in skeleton; regulates osteoblast differentiation) PMID:15576404; IMP (occurs in femur; regulates osteoblast differentiation) PMID:15802266
- Hemgn (hemogen): involved in, IBA; ISO
- Ucma (upper zone of growth plate and cartilage matrix associated): involved in, IEA
- Runx2 (runt related transcription factor 2): acts upstream of or within, IDA PMID:21628588
- Prkaca (protein kinase, cAMP dependent, catalytic, alpha): involved in, IEA; ISO
- Pias2 (protein inhibitor of activated STAT 2): acts upstream of or within, IMP PMID:17623776
- Mir188 (microRNA 188): acts upstream of or within, IDA PMID:25751060; IMP PMID:25751060
- Apc (APC, WNT signaling pathway regulator): acts upstream of or within, IMP (occurs in femur; regulates osteoblast differentiation) PMID:15802266
- Gli1 (GLI-Kruppel family member GLI1): involved in, IMP PMID:22493482
- A430033K04Rik (RIKEN cDNA A430033K04 gene): involved in, IMP PMID:30654721
- Tcirg1 (T cell, immune regulator 1, ATPase, H+ transporting, lysosomal V0 protein A3): acts upstream of or within, IMP PMID:22351931
- Atf4 (activating transcription factor 4): involved in, IMP PMID:15109498; IEA; ISO

Further genes annotated to more specific terms (152):
Ddr2, Ptger4, Gdpd2, Hdac7, Il6st, Mir30c-2, Igf1, Ilk, Mir3960, Noct, Cnr2, Cdk6, Sox9, Fzd1, Nfatc1, Hand2, Ccn1, Smad5, Mir135a-1, Tmem119, Id3, Npnt, Dlx5, Cebpd, Bmpr1b,
Men1, Smad6, Msx2, Mir214, Ifi204, Vegfc, Tob1, Mir210, Ostn, Acvr2a, Mef2c, Tmem64, Mir338, Ppp3ca, Fgf23, Smad1, Ranbp3l, Ahr, Igfbp5, Wnt3, Sema4d, Axin2, Taok3, Lrrc32, Bmp4,
Ccn4, Acvr1, Bmp7, Hdac5, Gli3, Mir133a-2, Fermt2, Scube2, Yap1, Crim1, Ltf, Acvr2b, Scube3, Dnai3, Tnf, Mir204, Fndc3b, Erfe, Wnt7b, Ctnnbip1, Hdac8, Ski, Id1, Chrd, Oxtr,
Vegfa, Mir30c-1, Areg, Suco, Tmem18, Id2, Sfrp2, Wnt10b, Hey1, Jag1, Ptger2, Atraid, Fgfr1, Ipo7, Gnas, Mir217, Fbxo5, Mir133a-1, Notch1, Dlk1, Zhx3, Sox2, Smurf1, Bmp2, Ptch1,
Ifitm1, Twist1, Bmpr1a, Sox11, Trp63, Tnfaip6, Prkd1, Pdlim7, Sfrp1, Nog, Tent5a, Smad3, Cthrc1, Fam20c, Nbr1, Fgf2, Riox1, Jund, Twsg1, Mir205, Clic1, Lmna, Ffar4, Pparg, Trpm4,
Cebpa, Wnt4, Zfp932, Bambi, Lrp3, Cited1, Grem1, Cebpb, Bmp6, Fbn2, Limd1, Rorb, Prmt3, Igfbp2, Nppc, Pten, Cd276, Twist2, Bmpr2, Mir23a, Hdac4, Hoxa2, Tmem53, Mir137, Wwtr1,
Gdf10, Ptprb

Identifier: GO:0045667
Parent terms: is a regulation of cell differentiation
Regulates: regulates osteoblast differentiation
Child terms with annotated genes: negative regulation of osteoblast differentiation (76); positive regulation of osteoblast differentiation (84)
